Organism: Mus musculus
Source: Rat Genome Database disease ontology annotations
Evidence codes: IAGP association of genotype and phenotype; ISO sequence orthology

Genes annotated directly (2):
- Grk1 (G protein-coupled receptor kinase 1): IAGP from MouseDO; ISO from OMIM; ISO from ClinVar PMID:16319817
- Sag (S-antigen, retina and pineal gland (arrestin)): ISO from ClinVar PMID:25741868

Disease: Oguchi disease-2
A congenital stationary night blindness characterized by congenital static night blindness, a golden or gray-white discoloration of the fundus that disappears in the dark-adapted state and typically normal function of all other visual functions that has material basis in homozygous mutation in the GRK1 gene on chromosome 13q34.
Identifier: DOID:0110713
Synonyms: congenital stationary night blindness Oguchi type 2; CSNBO2; GRK1-RELATED DISORDERS
Parent terms: is a congenital stationary night blindness; is a autosomal recessive disease
